Organism: Homo sapiens
Source: Harmonizome dataset InterPro Predicted Protein Domain Annotations
Set type: protein domain
Association: protein-protein domain associations by sequence similarity to domain signatures
Measurement: association by computational motif search

Genes (258):
ACTN1, ACTN2, ACTN3, ACTN4, AIF1, AIF1L, ANKEF1, C1orf87, CABP1, CABP2, CABP4, CABP5, CABP7, CALB1, CALB2, CALM1, CALML3, CALML4, CALML5, CALML6, CALN1, CALU, CAPN1, CAPN11, CAPN12,
CAPN13, CAPN14, CAPN2, CAPN3, CAPN8, CAPN9, CAPNS1, CAPNS2, CAPS, CAPS2, CAPSL, CBL, CBLB, CBLC, CETN1, CETN2, CETN3, CFAP251, CGREF1, CHP1, CHP2, CIB1, CIB2, CIB3, CIB4,
CLXN, CRACR2A, CRACR2B, CRNN, DGKA, DGKB, DGKG, DMD, DRC8, DRP2, DST, DTNA, DTNB, DUOX1, DUOX2, DYTN, EFCAB11, EFCAB13, EFCAB14, EFCAB3, EFCAB5, EFCAB6, EFCAB7, EFCAB9, EFHB,
EFHC1, EFHC2, EFHD1, EFHD2, EHD1, EHD2, EHD3, EHD4, EPS15, EPS15L1, FKBP10, FKBP14, FKBP7, FKBP9, FLG, FLG2, FSTL1, FSTL4, FSTL5, GCA, GPD2, GUCA1A, GUCA1B, GUCA1C, HPCA,
HPCAL1, HPCAL4, HRNR, ITSN1, ITSN2, KASH5, KCNIP1, KCNIP2, KCNIP3, KCNIP4, LCP1, LETM1, LOC102725016, LPCAT1, LPCAT2, LPCAT4, MACF1, MCFD2, MICU1, MICU2, MICU3, MINDY3, MYL1, MYL10, MYL11,
MYL12A, MYL12B, MYL2, MYL3, MYL4, MYL5, MYL6, MYL6B, MYL7, MYL9, NCALD, NCS1, NECAB1, NECAB2, NECAB3, NIN, NINL, NKD1, NKD2, NOX5, NUCB1, NUCB2, OCM, OCM2, P4HTM,
PDCD6, PEF1, PKD2, PKD2L1, PLCB1, PLCB2, PLCB3, PLCB4, PLCD1, PLCD3, PLCD4, PLCE1, PLCG1, PLCH1, PLCH2, PLCL1, PLCL2, PLCZ1, PLS1, PLS3, PPEF1, PPEF2, PPP2R3A, PPP2R3C, PPP3R1,
PPP3R2, PVALB, RAB11FIP3, RAB11FIP4, RASEF, RASGRP1, RASGRP2, RASGRP3, RCN1, RCN2, RCN3, RCVRN, REPS1, REPS2, RHBDL1, RHBDL3, RHOT1, RHOT2, RPTN, RYR1, RYR2, RYR3, S100A1, S100A10, S100A11,
S100A12, S100A13, S100A14, S100A16, S100A2, S100A3, S100A4, S100A5, S100A6, S100A7, S100A7A, S100A8, S100A9, S100B, S100G, S100P, S100Z, SCGN, SDF4, SLC25A12, SLC25A13, SLC25A23, SLC25A24, SLC25A25, SMOC1,
SMOC2, SNTN, SPARC, SPARCL1, SPATA21, SPOCK1, SPOCK2, SPOCK3, SPTA1, SPTAN1, SRI, STAT1, STAT2, STAT3, STAT4, STAT5A, STAT5B, STAT6, STXBP4, SYNRG, TBC1D8, TBC1D8B, TBC1D9, TBC1D9B, TCHH,
TCHHL1, TESC, TNNC1, TNNC2, USP32, UTRN, VSNL1, ZZEF1

Gene set: EF-hand domain pair
Link: https://www.ebi.ac.uk/interpro/entry/IPR011992
